Organism: Homo sapiens
Source: PTMsigDB
Category: kinase substrate sites curated by PhosphoSitePlus

Substrates and sites (4):
- AKT1 (AKT serine/threonine kinase 1): T308
- PIK3R1 (phosphoinositide-3-kinase regulatory subunit 1): S608
- RPS6KB1 (ribosomal protein S6 kinase B1): T412; T252
- TPM1 (tropomyosin 1): S61

Kinase: PIK3CA (phosphatidylinositol-4,5-bisphosphate 3-kinase catalytic subunit alpha)
